Organism: Homo sapiens
Source: Harmonizome dataset MotifMap Predicted Transcription Factor Targets
Set type: transcription factor
Association: target gene-transcription factor associations predicted using known transcription factor binding site motifs
Measurement: association by computational motif search

Genes (1866):
CMPK2, CDKL1, CARD17P, PITPNA, NPSR1-AS1, SGCB, GLI2, CCM2L, THOC1, C2CD3, MED27, TSPAN18, ACAP1, KRT1, RPL4, UPRT, ECM2, MIR3117, MAP1S, ASCL1, TUSC3, TAB2, ART4, FLAD1, GHSR,
DSPP, NFKBIA, UGT8, SLMAP, FASTKD3, KDR, MMP27, DDOST, ALOX12B, HEATR5B, LINC00446, TRMT2A, CALB2, PLEKHG4, CDK16, SMAD4, SNCAIP-AS3, ADRA2A, TP53INP2, FAM234A, SLC4A10, H2AZ1, NFATC4, RPGRIP1L, ESF1,
SCARNA1, LOC284788, TARBP2, AP2B1, PTBP3, STYXL1, CABLES1, MOCS2, TRIM7, SIAH1, SSTR1, HOXD12, RFT1, TRAIP, IMPACT, CISD2, THUMPD2, TMC2, LGR6, POGLUT1, NCOA7, ABHD12B, SLF2, PPFIA3, SLC22A8,
DGKZ, NIT1, GASK1B, ZNF598, GRIN2C, BCL2L10, TSPAN33, MKNK1-AS1, MEIS1-AS3, FMNL1, HRK, MAP4K4, HNF1B, NDFIP2, SPATA20, APBB1, KIRREL1, EDN3, HGS, SPEF2, MIR98, HMGXB4, APBB1IP, RFTN2, PCTP,
APLN, SERPINA11, SDS, HAUS2, SH3BP5L, ZFYVE21, TREM2, LOC100129518, GSTM3, ZNF609, MYO5A, ALDH3B2, EYA4, NABP2, FAM111A, UGGT2, MAGEA10, LOC654841, MIR30C1, LDLRAD4, MYO9B, MLLT6, TRIML1, SYNE2, CHD9,
MIR33A, KRTAP12-4, NPR2, CNTN5, SEC31B, SUB1, EPDR1, USP43, KCNH1, LOC100652824, PHYHIPL, HECTD1, KCNQ1DN, SLC25A3, GJB3, RUNX1, AGO4, CUL4A, UBE4B, MIR4757, OIP5-AS1, MIR548AP, MPRIP, LOC285692, ARHGAP29,
SCARNA9, MIR4720, FADS6, SH2D6, PTGFRN, OR4F13P, ZFP36L1, AKAP10, DRD2, JAG1, SAV1, AFG3L1P, LTC4S, HAS2-AS1, TPH1, NPC1L1, CLEC18A, ATXN1, DLK1, HIBADH, KLF6, TDG, TRAC, ENTPD4, MGA,
VTN, RTN4R, ELAVL4, C3P1, GAS2, AIRIM, LINS1, BICDL1, MIR4289, CTLA4, TRIM21, ABHD16B, CREB1, DSCR9, OCIAD2, SKIC3, CALD1, ADD1, NBEAL2, HNRNPL, MIR4493, NKAIN1, CORO6, FGD5, SEPTIN4,
NRXN3, FAM20B, CLIP4, ADD2, SPATA31A6, ABCA15P, NXF3, MT4, GOLGA3, GPRIN2, RPL35, CDH4, LINC00595, IFI16, TULP4, MBNL3, OR6K6, P4HTM, MTBP, MYO19, MIR138-1, S100A10, CNTN2, EPSTI1, DLGAP1-AS3,
RASL10B, TNPO1, FNIP2, PRIM1, VIPAS39, PMS2P4, MICU1, TNFSF15, DTNA, UBE2H, SEMA5B, CPNE8, CCDC28B, SEC14L1, TIE1, TMEM63A, LTBP4, ZNF703, ZNF394, MYL5, MIR1226, CCAT1, SLC35F2, ATP5F1E, PRAP1,
SMG1P1, NOX1, BTC, ZAP70, TMED11P, DAAM1, MIR3129, EIF2B2, LRIG2, MLXIPL, TMEM63B, GTF2F2, HMGA2, IQCN, PUM3, DMKN, ARIH1, PDPN, ANKRD46, LOC100129617, ADCY4, ARID3C, CNOT1, GGT7, FILIP1,
TGFA, FRMD4B, COL5A1, DEFB118, FPR2, ADI1, NMT1, LINC00494, CYP4F11, FGD3, RAP1GAP, TNFSF12, ZMYND19, OR5AN1, BLK, IFNE, EGFLAM, LOC100506178, TRIM40, ITIH3, NCDN, MITF, GNB1L, ACTL7B, TCL6,
HELZ, TENM1, ZNF275, MAFG-AS1, DOCK8-AS1, DNAH2, ERICH1, ZCCHC4, NAB1, ABLIM1, PABPC4L, PPP2R2A, SCTR, DLGAP5, MIR3688-1, RECQL, MYOF, CFAP97D1, MIR187, MICOS10P1, LDLRAD4-AS1, GHRL, TAGLN, BOC, QARS,
PRDX6, KIAA0319L, MYCT1, ZNF202, ARAP2, IRAG1, ZMYND15, DZANK1, SIK3, SNORD114-7, L3MBTL2, B4GALT5, SLC14A2, SYNGR2, WASHC2C, LINC00269, CBR4, TCEA3, CDK15, ISM2, TENT5B, ABCC3, RBSN, UGT1A1, LOC643355,
ELAC1, PRICKLE2-AS1, ALPI, CXCL11, LOC728024, LINC00474, SYNPO, PGCKA1, PARP1, TUT4, TIPE1, SPP1, TGM1, CLN6, OR6C65, ARMH3, AURKB, EPB41L1, LSP1, CALHM2, LAP3, POU4F2, SERPINB11, SLC6A17, NOP2,
CHCHD5, SYT14, CD101, PISRT1, FAM131A, CISH, PLCB3, SHISA6, SCN5A, CDR3, CPED1, MKNK1, EMILIN1, SNORA33, GZMH, DDX23, TUSC2, SNORD82, OR52N4, NINJ2, MIR4713, TRAPPC12, FANCI, PIGH, MPDZ,
LOC400927, RAPGEF4-AS1, TSG1, PNPO, TMUB2, KIR3DX1, PSMD11, PLPPR1, USP28, RNF216, CDC14A, CRNKL1, DAPL1, GLYCAM1, MIR574, SLC26A11, ADAMTS4, PTGS1, TRIM32, BIRC5, CD244, P2RY2, ALDH16A1, SEPTIN9, KDM2A,
NFASC, TRIM42, HRAS, SFN, CCDC32, PCBP3, KIAA1217, KARS1, MIR100, MIR4473, PAX3, MDGA2, GSDME, MIR4303, NHLRC1, SERPINA1, MIR4768, PHF12, TOR1A, FCER1A, ARHGAP12, CLDN12, EPHA3, FASTKD1, EFCAB9,
MON2, SRFBP1, ZNF891, MC5R, BNIP1, CBY1, MYO15A, PIAS3, ZNF862, TPD52L1, ST8SIA2, SMAP1, ARHGEF3, COL6A4P2, OR5P3, KIF7, SNORD78, PI4KB, IGSF1, MAP1LC3B2, SYT13, PLXNA2, LTK, MTMR9, NCF2,
NPHP3-ACAD11, WSCD2, STMP1, MIPOL1, DLX4, CLK2, RNASE4, OR13J1, STEAP3, UBE2O, ROGDI, GPIHBP1, RMST, MIR378C, EXT2, MIR4678, TAPT1, TBC1D24, DORIP1, EPRS1, RDH11, TRAF4, TAF1C, FLVCR2, CYP2J2,
DIAPH3, AHI1, TBC1D13, ZNF250, OSBPL6, CSNK1A1, MFAP3, TDO2, PRORP, CD3D, PTK6, MTOR-AS1, ZNF623, OR5K3, DPP4, LIMCH1, CYP2A13, ST18, KCNJ12, ISM1-AS1, TLNRD1, ITGB1, AKAP11, GABRG3, EGFEM1P,
DMRT1, FAM178B, FABP6, MET, POP7, LINC00184, ACCS, ASCC3, ETHE1, ZG16, DUOXA1, NEAT1, EFEMP2, DSCAML1, NFIB, ENGASE, ASTN2, NDOR1, PHLDB2, NAGS, PAK6, LOC440173, S1PR1, H2BC10, OR2A5,
SIGLEC6, CABYR, USP7, SMAP2, COX5A, TOR4A, MYL6, ALOX12, MIR493, LRR1, ERCC6L2-AS1, NCKAP5, DTX2, MATN1-AS1, DSG2, UST, RPL34-DT, NPPC, RHOBTB2, PON2, TCF23, FSIP1, HPCAL1, EZH2, ANO3,
GMDS, VGLL2, IL38, CXorf49B, NFYC, MMP23B, TMCO6, LINC00547, OR9Q2, TOMM40, TNC, SLC12A6, BCL11A, PPFIA4, SLC12A1, DNMT1, KRTAP6-2, LOC100631378, NANS, PAPPA, GPR3, MIR641, ARHGEF10L, FUT1, HDAC6,
ZDHHC13, TGIF2, MT1X, TRIM14, ITGAV, MIR4319, DSTYK, PGBP, ZNF568, LGI3, CTSW, LRRK2, SYDE1, TOPORS, ATP2B4, ZNF365, MIB1, PLEKHA5, ZSCAN21, AAK1, LOC649133, KDM1B, RAB22A, MACIR, MIR3656,
ERI3, NLGN4X, SCN8A, HPSE, MIR2053, CYP7B1, RPS12, HOXD-AS2, C6orf89, PSMF1, SLC38A3, UBE2K, TNFAIP6, MIR506, ORAI1, BACH1, CCNP, TNFSF12-TNFSF13, FER1L5, BRICD5, KCNC1, CMTM8, LGI2, MAP3K20-AS1, MAGI3,
SNORA9, GLB1L2, MXRA8, MED23, KAT6A, TNS3, COXFA4L3, FMO1, ANAPC11, EXOSC4, HS6ST2-AS1, TRIM50, TRADD, USH1G, WNT6, AEBP1, ABCD3, NFIX, DNAAF4, SNX10, GRP, SSBP2, FBXO36, SPIN2B, TXNRD3,
CACFD1, TMEM97, ATP6V0A1, MIR4305, STON2, WFDC8, NPHP1, DNASE1L2, POU2F1, CA2, FMO6P, FAP, NHLH1, CASP9, TSC1, AMPD2, GPRASP1, TF, C4BPA, MYH3, ZBTB39, PDLIM3, SRGAP2, BARX1, MAP7D1,
RNU4ATAC, UPB1, IL2RA, ANK2, EGLN1, KCTD10, TENT4B, TM2D3, CC2D1A, AURKC, CHPT1, CCDC85A, PACSIN3, NUDT6, PROCA1, NUDT13, MYLK, NPBWR1, ZPLD1, RBFOX2, SDHAF2, CELF6, MCMDC2, STK38L, PTGR2,
WFS1, MORC3, FBN2, TRAK1, PCDHGA12, LOC100506713, STXBP2, MIR449C, HTR4, DNM1, CMC1, TTLL7, PIK3C2A, AHDC1, UCP3, POU3F2, CNKSR2, MED24, UPK1B, LOC100507462, LINC01549, EGR4, MCRIP2, ME3, TMEM214,
PM20D2, ABCC6P1, VSX1, SLC5A7, TGM2, ATP6V1H, ACAD10, ART1, BASP1-AS1, EIF3I, LOC100133315, ERP44, CCN1, GATM, ADH1A, PIP5K1B, APTX, PLEKHO1, TGFB3, MIR5700, NR2F2-AS1, UBL4B, TSEN2, ANKRD34C, ENSA,
MIR2114, FDXACB1, NT5C3B, CSRP1, UNC5C, BANF2, DYNC1H1, PPIP5K1, NAA15, PPP1R26, EP400, CHST8, TG, BRD8, CDV3, ARL14EP, TENT5C, ZNF818P, PLEKHA6, MIR122, OTOF, VIPR2, PRPF8, SGCZ, MEGF8,
POU6F2, ABI3BP, FADS1, CCDC167, ACACA, GLUL, EML6, TNR, RCC1, GJA8, TSPAN12, LOC151760, FSD1, STK10, DAXX, SPART-AS1, SLC39A10, CCT3, CHST11, SNORA2B, NEFL, RBM5, FAM24B, NEUROG3, PDZD2,
ENTPD5, H2AZ2, CLASP1, C20orf173, LINC02389, FRAS1, CAST, ESRP1, SH3RF2, NTRK2, CLDN9, SEMA3F, MIR320B1, NABP1, DPP3, PRSS33, TCIRG1, ATOSA, EPGN, ADORA3, FIP1L1, BCL11B, SCARNA5, DMC1, PCDHA7,
DEFB130A, BBS4, TRIP10, TNNT3, BTBD16, FN1, GPN2, ELMO2, PP12613, CCSER1, CSNK2A3, GSDMD, NANOGP1, TFAP2C, GUCD1, CD72, MIR611, ELF5, CSF2, GRID1-AS1, GNAT2, LOC100507600, MTA3, UBE3B, MIR548H4,
QTMAN, AMIGO1, KCNIP2, SIPA1L3, MIR944, DNAAF19, PRPF6, DSCAM, TTC21A, CFI, LIMK1, LRRC37A3, NPTX2, SEMA3C, ARHGAP33, SPRR4, DRAP1, TRPM2, PATZ1, LCP2, PRKCG, BATF3, CYP11A1, TAMALIN, SULF1,
SNORA37, TNIP1, SPTB, ZDHHC5, TM9SF2, PSPC1, CERCAM, CSNK1G1, ROBO2, MIR184, HEXIM2, ARRDC4, SNHG14, KDM5A, OXR1, RAPGEF3, PIGU, PPM1K, ITIH4, RALGAPA2, HSD3B2, AGTR2, SPAG17, VTRNA2-1, NAA60,
SLC12A8, C2CD4B, LINC02873, PSD4, TRAF3IP3, PARPBP, CFAP184, ACTN1, LINC01550, UPF3A, MMS22L, SLC17A7, SUN3, WARS1, TMPRSS7, QTRT2, HERC2P9, DBNDD2, ADAMTS20, ALDH8A1, GPC6, LCE1A, MTMR14, NAPB, ESPNP,
BSG, MSL2, PSMD10, ILKAP, EPS8L1, WNK4, AOPEP, DROSHA, CWC25, LRRC1, PANK2, SERPINC1, CLEC18C, SERF2, MIR3913-1, HIF1A, EGFR, MIRLET7F2, CRPPA, GYPC, CAND1, CACNA1E, PHLDB1, RNF170, DGKB,
AHCYL2, UBXN10, TMEM147, FHL2, SHB, SNX19, POMT2, KALRN, AGBL1, GRPR, FOXP1, SPATA31H1, EPB41, RIMOC1, UNC119, ZFTRAF1, IFT27, MYCBP2-AS1, LOC400794, UNC80, IL33, HUNK, TRH, TBXAS1, PPP2R5B,
NDRG4, C2orf15, CLEC12B, ARPC5, PAK3, PACRGL, PSMB1, RNF175, CRYGS, OTUD7A, OFCC1, ACAD11, PRLH, TCL1B, NCOA2, FKBP5, PTPRG, CYBB, NOP9, FRYL, LINC00887, MIR3679, PFKFB3, TTC17, STRBP,
SLC6A9, GPM6A, GADD45G, DELEC1, LTA4H, MAN1C1, ILF3, SUFU, GPR21, KHDC4, SLC4A8, TRAPPC10, MIR5194, PPP2R3C, ENOX1, DHRS7B, OR2AP1, XRRA1, KLHL29, TRPV5, CASZ1, GPAM, KRTAP13-4, TSPAN14, H2BC20P,
USO1, MIR1262, SENP1, CRYBG2, NEXN, ARHGAP11A, RNF128, PITPNM2, PAX1, UNC93A, TIMM9, RPRD1B, SPATA24, RYBP, SYNE1, SERPINB3, MCCC1, FPR3, RPS28, LOC728084, PIP5K1A, STAT4, MCTP1, FUZ, KRTAP5-1,
USP42, UROD, RBL1, PIK3R1, SLC1A7, DYNLL2, DNAH8, CDH2, AKNAD1, SLC24A1, UPK1A-AS1, PTPN3, GEMIN6, TCEA2, A2ML1, TMEM229A, KRTAP4-12, PPP2R2D, INTS14, KCNG1, PHKA2-AS1, MIR26A2, CDK8, AKT3, DIP2A,
TMEM45A, TRPC5, VAV3, ALPK2, SMTNL2, PDLIM2, INTS3, MIR3125, APLP2, CDCP2, SETD3, NALCN, MIR4675, GALK2, R3HDM1, DHRS12, GRM3, VGLL3, ROBO4, MRC2, KPNB1, MRPS27, SLC6A19, DENND2B, CADM2-AS2,
ENC1, SLC66A1, ZBED5, HS3ST4, AEBP2, MCF2L2, NUDT2, IL1RAPL2, NAT10, MCL1, TMPRSS4, CDC50CP, DCHS2, CRKL, SLAMF6, ARHGEF11, RELT, FBLN2, CD47, RXRB, COX6A2, SRM, ARHGAP15, FABP4, SNORD112,
FAM110C, VARS2, TSNARE1, WNK1, TMEM219, LINC00667, EMID1, EPN1, PHF21A, CCDC134, LINC00841, ZNRF3, IZUMO1, TMPRSS2, SRRM1, NAA11, SPHK2, ACSL1, PSMA5, GRK1, RCN1, MIR100HG, GUSB, TGOLN2, MIR3974,
PTGDR, LOC400654, FAM53B, HS3ST1, PRDM5, PLA2G4E, GTF2A1L, ARHGAP11B, PSMD13, AMOTL1, NPY1R, INPP5D, ANKDD1B, MED12, FRMD3, RNF220, SNX3, FAM13A, RTKN2, REPS2, CT62, GLYATL3, PRKD2, ENY2, HSD11B2,
CNKSR1, FLRT1, SUGP1, PDE4C, IRAK4, ADGRL2, EPHB1, TNS2, COLGALT2, LINC00114, RNF217, NUMA1, NPAS2, TRPC5OS, PHACTR2, UGT1A4, AASDH, ZNF664-RFLNA, ZNF318, KCNMB4, SLMO2-ATP5E, MAP3K6, FNDC10, CLN3, LRP4,
SERP2, RHCG, ATP1A1, HLF, C4orf33, GPRASP2, EPN2, RABGAP1, WWC2-AS2, MYO18A, RASIP1, KLHL5, ADCY9, CTIF, HHEX, COL6A3, MIR3605, MYLK-AS1, IQSEC1, TTLL11, LOC728819, KIF4A, MEA1, NPS, SNORA11,
FAM199X, EPOR, TPRN, CACNG5, HOMER3, POLI, DLG3, NR2F1-AS1, GTPBP10, SLC9A1, KCNIP3, WDR17, DUSP7, KXD1, TBX5, ETV3, TCF7, PRKCH, ANLN, CMKLR1, DEFB113, MYOG, DNAJB4, MIR4802, ZNF518A,
SNORD103A, FARP2, SETDB2, SLC44A2, MEIS1, AOC3, DDX31, ZP2, ZBTB32, MYRIP, LRRC8E, FAF2, DEPDC7, CD1A, TRO, FAF1, TRAPPC2L, ANHX, ODF1, COL17A1, TREML2, CNTNAP2, CERS2, AKIRIN1, TMEM256,
MT-TA, MIR4792, ANTXR1, MIR3917, RBM27, RGSL1, MYT1L, RGS11, NLRC3, ZBTB20, SPRY1, NEURL3, SPECC1, MIR2116, CFAP90, LIX1L, KIRREL3-AS3, TOP1, CNOT8, CSDC2, PLXNB3, BORCS5, CRABP1, SSR4, GFAP,
PRMT8, TMEM260, PPP1R36, UGCG, CRYBA2, COX11, SAMD4A, PREX1, DYDC1, DNAI2, INPP5A, TMEM37, CCDC85C, MBNL2, TREML3P, PBX3, LCE6A, GGT1, MIR4536-1, PKP4, CROCC, KRT2, LOC100287042, PKIA, NFATC2IP,
MON1B, ENO2, LHX2, PDE11A, SLC5A8, TCF7L2, FAM43B, DMBT1, PALM2AKAP2, ABCC6, FOXN3-AS1, S100A1, ALDH2, AVPI1, HOXB-AS3, MIR4458, EXOC4, HHIPL2, PLA2G4B, HMGB4, TOX2, GRAMD2A, ITGB7, OSMR, CD207,
CDIN1, AIFM3, PLS3, VRK3, PDCD2, WLS, HAGH, MATN2, EDN1, HMOX2, CCDC7, FFAR3, COPS7B, FUS, ZNF18, SNX6, FAM78B, EML3, ALMS1, TNFRSF25, SH3PXD2A, TUBGCP3, RBCK1, HID1, SYNDIG1,
HOXC9, SAMM50, ZNF565, ELP5, DOCK2, LATS1, SBK2, SERPINB9, LHX8, SASH1, HSPA14, LRP1, TRNAU1AP, HLA-DMB, B3GLCT, MIR936, USP3, CPSF4, FLI1, SCAF4, LOC388942, ARPC1A, DISP1, MIR320C2, PDE4D,
CITED1, ATF4, CSTF1, SOD3, GLRA4, MROH7, SLC16A7, INPP5B, ANKFN1, SYNE3, IRF5, MAGI2-AS3, DLG2, FAM76A, RASSF10, SLC22A16, SLC35B1, DHX34, IRX1, SLC6A2, GRIN2A, NAV2, ZC3H15, GBP7, MYL6B,
TNFRSF13C, GOLGA4, NRN1, PPIL6, PDGFRA, CADPS2, TMC4, DPP8, DNMT3B, DLG5, SMAD2, PTPN13, SPATA8-AS1, RMND5A, CYP4F3, TTLL3, KRTDAP, AKAP19, NME6, CCND3, ZSWIM8, SPEG, MIR365A, ZBTB16, PLCD4,
VAX2, EIF2D, IRF6, TACR2, KLRG1, RAC1, NAV1, LRPPRC, SLC15A1, HARBI1, MIR129-2, RPP40, IRS1, SGMS1, RDH5, ADAM12, RSKR, ADGRA1, GRAMD1C, OR2T35, TPX2, MAGI1, DMTN, EBF1, FOXA1,
ARHGAP10, SLC22A11, C5, RUSF1, LRRC73, CPNE2, SSPN, FHIP1A, BCAR3, TLN1, SPHK1, ACY1, FAM120A, UTP14C, TCAF2, RPE, C10orf90, CTDSP2, WDR74, MIR802, SORBS1, IKZF2, TCOF1, MEF2A, PRDM6,
FBXO42, SNORA28, SULT1A4, SPACA1, KHDC1, NRDC, CNOT3, FLYWCH1, OR9I1, RGS6, MIR25, PIGS, LINC00649, VWA8-AS1, PLEKHD1, MS4A1, COX20, HNRNPUL1, PTPN14, GPR15, PABPC1P2, RASSF4, IFT81, GFM2, COIL,
TBX3, STRC, KAZN, ARHGAP17, IL16, CACNA1C, PDCD5, ZNF692, SNORD109B, CCKBR, UBXN4, CD79A, MPPE1, PJVK, LRRC8A, PPIC, MYL11, LOC283214, ANO9, KIAA0894, OR5D18, MYO1H, NELL1, SCAMP2, SOX6,
ZNF664, EXOC2, DGKK, UTS2, SLC14A1, CST8, USP20, GGA2, MIR4667, DMBX1, PCDH9, SYAP1, KCNA2, KLHL41, HOXA-AS3, SLC25A46, MRPL44, RIMS1, GREB1L, PBLD, VWA1, VIPR1, FBXO9, KRT75, SLITRK2,
ALDH1A3, CEP128, CWC27, SLC25A1, DGKG, CPS1, ARHGAP24, LBX2-AS1, BCL3, KCND1, PLEKHB1, SERPINB5, RAB5A, IQCF4P, TNRC6B, CSRNP3, SERTM1, ZBTB18, RPL22, SLC27A5, ADGRB1, CARD14, DYSF, COLEC10, TPRA1,
OGT, MTM1, PGF, GSTM4, HYAL2, ATG3, LAYN, SLC2A2, STAG3, HS6ST3, SSX2IP, SLCO2B1, H2AC19, ERBB3, ACOT11, MIR1256, MIR874, ADGRD1, SNORD66, ANKRD13B, CACNB3, GART, PPP2R2B, CCR6, SNORD31,
MAGI2, IKBKG, THOC2, GSTM2, STEAP2, MIR1203, SLC28A2, SNN, LIN7B, MIR4311, TFAM, KRTAP22-2, PIM1, DNHD1, PI3, AP3M2, GCNT2, SLC22A23, HEXB, SHANK2, BAP1, OR6P1, RPS6KA6, OR5E1P, RBMS2,
ATOSB, RTKN, HMBOX1, LMBRD1, IL23A, GAD1, RBM23, IFT122, KYNU, RGL3, COPZ2, SAXO1, GUCY2C, CPD, GNE, KIF26B, TPST1, MYO1A, PIAS4, CDADC1, PRMT7, ACVR2A, S1PR5, ENPEP, ALCAM,
SLCO1B3, JAG2, PPP1R14A, MDM2, APOE, TMCC3, OTOP3, LINC00272, VPS51, TTC21B, PACSIN1, POLR2M, SHPRH, LOC100128239, RAB11FIP1, MVB12B, KCNK10, GFER, SPRR1A, IL1R1, TMEFF2, HOTAIRM1, APPL2, GPR25, PASK,
IQGAP3, MIR4498, HEPHL1, CDYL, LRBA, KRT10, SLC6A13, ADCY10P1, SCRN2, SLIRP-OT1, MUTYH, ABCC11, MCUR1, CYLD, CC2D2A, KAT5, RBM6, CCDC154, SYNPR, TNPO2, ARHGAP44, CFAP298, SLC9A9, LMBR1L, MINDY2,
CABP1, ATP6V0C, MIR4736, CDC50A, DGKH, SIRPA, STK40, TACC1, SMARCE1, TUBA1C, GUCY2F, CDC123, CFTR, USP46, STARD8, C2CD4C, UROC1, OR1L1, ASF1B, CLRN1, L3MBTL1, EDDM3B, LRRIQ1, CNNM4, SSX6P,
DHRS9, PLP1, TCF12, LRIG3, SLC52A3, WDR25, COL22A1, OPRM1, MSRA, POGK, TEAD1, EPS8L3, TNFAIP2, MIR153-2, KLHL21, ADAT2, TOGARAM2, MPC2, TNIP3, ROBO3, ACOT13, NACA, TP53BP1, HPS3, SHD,
NEDD4L, SAP25, PSMB2, PTCH1, DEUP1, CEP43, COPS4, INPP4B, APLP1, PDP1, SUGT1P4-STRA6LP-CCDC180, MAN2C1, ZSCAN32, TEX13B, PTPRE, LOC100507391, LDB3, LRRC18, PROKR1, MYBPC2, ASNS, TMEM129, WASHC4, MIR4742, PRRG1,
ARL6IP6, TAX1BP1, TRIML2, EHD4, EPHB3, SRXN1, DPYD, MB, PITRM1, AOC2, WNT5B, CEP350, IRX2, VWA3B, RUNDC1, GARIN1A, OAF, RGS14, JOSD1, ALG11, THRB, CHDH, SPRY2, TAL2, INTS1,
NKG7, ANKRD24, SLC5A1, MTMR6, FAM135A, MMP20, MRPL30, OR2W1, HGSNAT, SCUBE1, TM7SF2, CRLF1, NLK, ABCD4, TIMD4, ZNF358

Gene list: PXR (PXR:RXR)
